# cleavage in ITS2 between 5.8S rRNA and LSU-rRNA of tricistronic rRNA transcript (SSU-rRNA 5.8S rRNA LSU-rRNA)

Organism: Mus musculus
Source: miEAA, miRPathDB GO Biological process mature

microRNAs (3):
mmu-miR-1a-3p, mmu-miR-206-3p, mmu-miR-222-3p
